# box H/ACA scaRNP complex (GO:0072589)

Organism: Homo sapiens
Source: miEAA, GO Annotations indirect mature

microRNAs (10):
- hsa-miR-124-3p
- hsa-miR-151a-5p
- hsa-miR-324-3p
- hsa-miR-16-5p
- hsa-miR-155-5p
- hsa-miR-330-5p
- hsa-miR-25-3p
- hsa-miR-218-5p
- hsa-miR-26b-5p
- hsa-miR-935
